Organism: Homo sapiens
Source: Harmonizome dataset COSMIC Cell Line Gene Mutation Profiles
Set type: cell line
Association: gene-cell line associations by mutation of gene in cell line
Measurement: gene mutation by data aggregation

Genes (360):
SPTA1, RXFP3, UHRF2, ANKAR, CIC, UGT2B7, TECPR1, SERPINB11, PYHIN1, ADAMTSL1, SUCLG2, FTSJ3, MAP3K11, DRD1, MYLK3, MUC6, CELSR1, SPAST, ZNF804B, DRC1, ANKRD35, ACSBG1, TTN, PCDHGB3, DPEP3,
NLRP4, BRWD1, QTRT1, CSNK2B, ENG, MICALL2, ADAMTSL3, PRSS35, CASTOR1, TLR3, ZNF749, GALNT6, AICDA, EPS15L1, ZSCAN20, PDE4DIP, MBTPS1, PCLO, TRPC7, PLEKHM1, ALS2CL, HNRNPA1L2, PCDHGC4, MAP4, NBPF10,
RBM15, FYCO1, SCMH1, OR6C76, HSH2D, NEU3, TNIP3, GABRB2, FAM153A, OR9Q1, TSLP, TOP2A, CCNT2, CLCA2, KAT7, SAMSN1, DUSP22, AAK1, THBS3, ECM2, PTPN13, CATSPERD, TIGD3, RNF180, IFNA2,
FBXW2, YME1L1, PTTG2, NDUFA6, ZIM2, MPP2, KRT86, ATP9A, C3, PABPC1L, LPAR5, MET, EEPD1, TRPM7, ADNP, PARP14, SLC4A1, PAPPA2, NLRP2, HS2ST1, CNOT3, SNRNP48, FAM91A1, IQSEC1, FERMT2,
CHD7, MPHOSPH9, SCAF11, POLR2A, TRIM15, DOP1B, ASB4, LAMA5, MUC5AC, OVCH2, VGLL3, SCN9A, HOXD10, OR56A3, CLEC6A, ZNF860, UCK1, LAMC3, LANCL3, BRCA2, NUDCD3, TOPBP1, ASAP1, PPM1H, RIOK3,
ITPKB, DEGS2, PRPS1L1, CDH13, KCNH7, KMT2C, LAMB2, CEP97, BEST1, ZNF618, CSMD1, SEMA6A, PPFIA1, MTMR3, KRTAP13-4, ADAMTS7, ZFYVE19, ZNF534, SENP7, DNAH2, TMEM132C, MLLT1, EDN3, RIPOR1, FER1L6,
ITGA6, PLCH2, TACC2, JMJD4, CST5, PCDHB10, PLXNB3, DXO, FBXL18, ALDH7A1, ZNF83, SACK1C, ZDHHC17, ATP11C, ATP6V1B1, NTRK1, VCL, GPD2, KLHL14, CREB3L4, PSME4, ARVCF, CEP295, KRT6C, ICA1L,
RIMS3, HIF3A, FMO4, KRTAP4-4, PRDM9, PREX1, ATP1A3, PSG9, KANK1, AMY2A, VPS36, ADAMTSL2, ATG13, PLCL2, HS6ST3, ADGRE5, ZNF638, NAA25, WRAP53, ZNF473, TMTC3, RNF157, UBA7, WWC2, ASPH,
DSN1, ZNF740, EPHA1, PKD1, THAP7, MGAM, UNC13B, USP45, ZNF90, GLUD2, ZFP36L2, FXYD2, SLCO5A1, THUMPD2, ZNFX1, INKA2, NCBP2L, TMEM184A, CNOT4, NLRP8, ZNF215, PCDHB8, DTHD1, DNAH3, STAT6,
BRD9, PGBD2, NEFL, CELSR3, RASGRF1, EFEMP1, DCBLD2, MUC5B, PIK3R4, DIS3L2, TMEM200C, LOC284023, DDHD2, TMEM175, HIBCH, TNNT2, MYH15, NKD2, GLB1L3, APOBEC3H, MYO10, CHMP3, MRPS9, COPA, SPATA18,
NR1H3, MTMR9, WDR86, IARS1, SLC35G2, GPR153, CIP2A, PIGT, SETD1A, KRTAP10-1, SRM, CELA2B, RNF17, OPTC, TRERF1, DNAI4, KCNK18, PRCP, THOC6, CACNA1S, SLCO3A1, PLEKHA8P1, OR8H3, TRIM48, FGF5,
CD200, ZNF276, BTAF1, AGXT, PHB2, MYH9, SLC35H1, SEMA3D, DSEL, STT3A, KRTAP5-9, HSD17B1, RSRC1, MUC4, MAD1L1, METTL13, RBM19, LMTK2, ALKBH4, C1S, TM4SF4, RAD21L1, GTF2IRD2B, SEZ6L2, DNAH10,
HNRNPAB, ZNF470, RGS22, GPR37, NIPBL, RECQL, ZFP2, AMOTL2, TDRD6, CSN3, TTLL5, PARD3, KNDC1, MAP3K21, LRRC3B, PCF11, IQCH, ANKRD36, YY1AP1, UNK, PTPRU, NEU4, DMGDH, WNT6, SAP130,
FBXW8, TPR, MADD, SPEN, FNDC7, GPC1, PUM3, PKD2L2, PPFIBP2, PNOC, ZMYM4, CFTR, SLC71A1, HSD3B7, TRHR, SLC9A4, LYST, CNGB1, ARHGAP26, KYAT3, C2CD3, IPO13, MUC19, CHCHD2, RANBP2,
SALL3, ATXN1, ZNF598, ADH4, WDR26, TRMT6, ZNF318, CHST2, TCF7L1, SEC23IP

Gene set: NTERA-2_CL_D1
Testis; metastatic site: lung malignant pluripotent embryonal carcinoma cell line. The NTERA-2 cl.D1 cell line is a pluripotent human testicular embryonal carcinoma cell line derived by cloning the NTERA-2 cell line. (BRENDA Tissue and Enzyme Source Ontology, BTO_0000946)
